Phenotype: chemical compound excretion: decreased (citric acid)
Species: Saccharomyces cerevisiae S288C
Database: Saccharomyces Genome Database phenotype annotations
Parent terms: is a chemical compound excretion: decreased

Genes whose perturbation gives this phenotype (8):
- COX7 (cytochrome c oxidase subunit VII): null, classical genetics PMID:34584120
- CYC1 (cytochrome c isoform 1): null, classical genetics PMID:34584120
- CYC2 (oxidoreductase): null, classical genetics PMID:34584120
- GEP5 (Gep5p): null, classical genetics PMID:34584120
- IMP1 (endopeptidase catalytic subunit IMP1): null, classical genetics PMID:34584120
- MEF1 (Mef1p): null, classical genetics PMID:34584120
- PPA2 (inorganic diphosphatase PPA2): null, classical genetics PMID:34584120
- SDH2 (succinate dehydrogenase iron-sulfur protein subunit SDH2): null, classical genetics PMID:34584120
